negative regulation of NF-kappaB transcription factor activity (GO:0032088)
Rattus norvegicus, miEAA, GO Annotations indirect mature

microRNAs (11):
- rno-miR-140-5p
- rno-miR-146a-5p
- rno-miR-9a-5p
- rno-miR-34a-5p
- rno-miR-93-5p
- rno-miR-130b-3p
- rno-miR-200a-3p
- rno-miR-138-5p
- rno-miR-135a-5p
- rno-miR-146b-5p
- rno-miR-21-5p
